wound healing (GO:0042060)
Drosophila melanogaster, FlyEnrichr library GO Biological Process GeneRIF

Set type: genes linked to the term through PubMed papers that mention both

Genes (15):
- bsk (basket)
- hop (hopscotch)
- Idgf1 (Imaginal disc growth factor 1)
- Idgf2 (Imaginal disc growth factor 2)
- Idgf4 (Imaginal disc growth factor 4)
- Idgf6 (Imaginal disc growth factor 6)
- kon (kon-tiki)
- pbl (pebble)
- RhoGEF2 (Rho guanine nucleotide exchange factor 2)
- RhoGEF3 (Rho guanine nucleotide exchange factor 3)
- sd (scalloped)
- sqh (spaghetti squash)
- Stat92E (Signal-transducer and activator of transcription protein at 92E)
- tum (tumbleweed)
- yki (yorkie)
